Frontotemporal Lobar Degeneration
Homo sapiens, DisGeNET, all sources

UMLS: C0751072
Class: Mental or Behavioral Dysfunction

Score 0.3 or more (7):
GRN, TARDBP, CHMP2B, TMEM106B, C9orf72, SIGMAR1, TBK1

Score 0.1 to 0.3 (7):
- APOE (apolipoprotein E)
- FUS (FUS DNA/RNA binding protein)
- IGFALS (insulin like growth factor binding protein acid labile subunit)
- MAPT (microtubule associated protein tau)
- SOD1 (superoxide dismutase 1)
- VCP (valosin containing protein)
- SQSTM1 (sequestosome 1)

Score below 0.1, mostly text-mined (181):
KHDRBS1 UBQLN2 GTF2H1 SNCA NUP62 DCTN4 TREM2 CSF2 LAMC2 PTBP1 SRRM2 RBMS3 PNO1 MAK16 PFN1 ATXN2 TAF15 RBM8A RBM45 CHI3L1 EWSR1 HMBS HNRNPA1 NEFL PSEN1
OPTN LRRK2 APP BDNF RUNX1T1 CDR1 AKR1C4 NFE2L2 NPM1 PCBP2 PHB1 CCL2 SNCB SNCG VEGFA FOXP2 ADM BAG1 DST TSPO CAT CDC42 CHIT1 COL17A1 CP
CSE1L CST3 CTSD DCTN1 DNMT3A GABPA GCG GFAP GFRA2 GGT1 GLE1 GLS H2AX HCRT HTT HFE HNRNPA2B1 HRES1 HSF1 IL6 IL18 LAMP1 LAMP2 LBP LCN2
LEP MFGE8 MSMB NUCLEOLIN NGFR NOS1 NOS3 NPC1 SERPINE1 PDK1 PIN1 PPA1 PRNP PSPN PSAP PSEN2 PSPH PURA RAN RAP1GAP REG1A RREB1 RRM2 SORT1 CCL8
CCL18 MAP2K4 SFPQ SLC1A3 SLC6A3 SLC6A4 SLPI SNAP25 SOD2 SP4 STXBP3 SYP TGFB1 TIA1 TNF TRN-GTT2-1 UBE2V1 VSNL1 WNT2 XBP1 RNF112 CDC7 BLZF1 SYNGAP1 CDK5R1
UNC119 INA ARHGEF2 MATR3 SCRN1 KEAP1 G3BP1 HNRNPR RIDA TOMM40 SYNCRIP NPC2 CTCF TPPP PHB2 FNDC3A ATF6 ATG4B ZNF629 SS18L1 DISC1 UBAP1 DCUN1D1 TMED9 WDR41
TMEM40 RNPC3 SEPTIN11 ZNF253 PRMT8 RETN SLC2A4RG SUGP1 LSM2 ZNF436 TTBK1 BPIFA2 SMCR8 ZNF569 FLCN HNRNPA3 STH MFSD8 LY6G6F ZNF763 KIF24 PEDS1 PEDS1-UBE2V1 MIRLET7E MIR183
GGTLC5P HNRNPA1P10 MIR590 GGTLC3 GGT2P GGTLC4P
